Dizziness
Homo sapiens, Enrichr library PhenGenI Association 2021

Set type: genes mapped to variants associated with a trait
Resource: https://www.ncbi.nlm.nih.gov/gap/phegeni

Genes (17):
DTWD1, LGALS2, HSP90AB2P, ZDHHC14, RALYL, HNRNPA1P4, GGA1, TMEM114, LSP1P3, RNA5SP156, RLIMP3, NTMT1, PURPL, LINC00276, DMD, RPS26P51, LOC101927174
